microRNA set: GO0008180 signalosome
Species: Mus musculus
Database: miEAA, miRWalk GO mature

microRNAs (2):
mmu-miR-15a-5p, mmu-miR-17-5p
